Organism: Xenopus tropicalis
Source: Gene Ontology annotations
Aspect: molecular function
Evidence codes: IBA biological aspect of ancestor; IEA electronic annotation

Genes annotated directly (1):
- xylb (xylulokinase homolog (H. influenzae)): enables, IEA; IBA

GO term: D-xylulokinase activity
Catalysis of the reaction: D-xylulose + ATP = D-xylulose 5-phosphate + ADP + H+.
Identifier: GO:0004856
Parent terms: is a phosphotransferase activity, alcohol group as acceptor; is a carbohydrate kinase activity
